Organism: Saccharomyces cerevisiae S288C
Source: Gene Ontology annotations
Aspect: molecular function
Evidence codes: IBA biological aspect of ancestor; IDA direct assay

Genes annotated directly (1):
- SFC1 (Sfc1p): enables, IDA PMID:9395087; IBA

GO term: succinate:fumarate antiporter activity
Enables the transfer of a solute or solutes from one side of a membrane to the other according to the reaction: succinate(out) + fumarate(in) = succinate(in) + fumarate(out).
Identifier: GO:0005469
Parent terms: is a fumarate transmembrane transporter activity; is a succinate transmembrane transporter activity; is a antiporter activity
